Organism: Homo sapiens
Source: miEAA, miRWalk GO mature

microRNAs (63):
- hsa-miR-1-3p
- hsa-miR-103a-3p
- hsa-mir-106a
- hsa-mir-106b
- hsa-miR-106b-5p
- hsa-miR-107
- hsa-miR-124-3p
- hsa-miR-125b-5p
- hsa-miR-130b-3p
- hsa-miR-141-3p
- hsa-miR-144-3p
- hsa-miR-148a-3p
- hsa-miR-148b-3p
- hsa-miR-155-5p
- hsa-miR-16-5p
- hsa-miR-17-5p
- hsa-miR-181b-5p
- hsa-miR-181c-5p
- hsa-miR-185-5p
- hsa-miR-18a-3p
- hsa-miR-18a-5p
- hsa-miR-192-5p
- hsa-miR-193b-3p
- hsa-miR-19a-3p
- hsa-miR-19b-3p
- hsa-miR-200a-3p
- hsa-miR-20a-5p
- hsa-miR-21-5p
- hsa-miR-214-3p
- hsa-miR-215-5p
- hsa-miR-216a-5p
- hsa-miR-217-5p
- hsa-miR-22-3p
- hsa-miR-221-3p
- hsa-miR-222-3p
- hsa-miR-224-5p
- hsa-miR-23a-3p
- hsa-miR-23b-3p
- hsa-miR-24-3p
- hsa-miR-26a-5p
- hsa-miR-26b-5p
- hsa-miR-29a-3p
- hsa-miR-29b-3p
- hsa-miR-330-3p
- hsa-miR-335-5p
- hsa-miR-375-3p
- hsa-miR-378a-5p
- hsa-miR-484
- hsa-miR-494-3p
- hsa-miR-519a-3p
- hsa-miR-519c-3p
- hsa-miR-519d-3p
- hsa-miR-615-3p
- hsa-miR-628-3p
- hsa-miR-633
- hsa-miR-7-5p
- hsa-miR-744-5p
- hsa-miR-9-5p
- hsa-miR-92a-3p
- hsa-miR-93-5p
- hsa-miR-940
- hsa-miR-98-5p
- hsa-miR-99b-3p

microRNA set: GO0001933 negative regulation of protein phosphorylation
